RRAGC
Homo sapiens, miEAA, miRTarBase mature

microRNAs (59):
- hsa-miR-4659a-5p
- hsa-miR-8066
- hsa-miR-1250-3p
- hsa-miR-375-3p
- hsa-miR-548z
- hsa-miR-3622b-3p
- hsa-miR-616-5p
- hsa-miR-607
- hsa-miR-3613-3p
- hsa-miR-371b-5p
- hsa-miR-373-5p
- hsa-miR-6873-3p
- hsa-miR-4659b-5p
- hsa-miR-1305
- hsa-miR-511-3p
- hsa-miR-3163
- hsa-miR-4768-5p
- hsa-miR-223-5p
- hsa-miR-6843-3p
- hsa-miR-297
- hsa-miR-656-3p
- hsa-miR-4659a-3p
- hsa-miR-6833-3p
- hsa-miR-372-5p
- hsa-miR-6809-3p
- hsa-miR-6758-3p
- hsa-miR-6848-3p
- hsa-miR-548ac
- hsa-miR-21-5p
- hsa-miR-5590-5p
- hsa-miR-676-5p
- hsa-miR-5195-3p
- hsa-miR-4776-3p
- hsa-miR-548h-3p
- hsa-miR-5011-5p
- hsa-miR-567
- hsa-let-7e-5p
- hsa-miR-7114-5p
- hsa-miR-190a-3p
- hsa-miR-6867-5p
- hsa-miR-29a-3p
- hsa-miR-4633-5p
- hsa-miR-766-3p
- hsa-miR-3622a-3p
- hsa-miR-107
- hsa-miR-145-5p
- hsa-miR-548d-3p
- hsa-miR-548bb-3p
- hsa-miR-371a-5p
- hsa-miR-134-3p
- hsa-miR-26b-5p
- hsa-miR-129-5p
- hsa-miR-4659b-3p
- hsa-miR-6800-3p
- hsa-miR-448
- hsa-miR-6875-3p
- hsa-miR-3925-3p
- hsa-miR-103a-3p
- hsa-miR-3924
